microRNA set: Gskip
Species: Mus musculus
Database: miEAA, miRTarBase mature

microRNAs (13):
mmu-miR-1192, mmu-miR-30a-5p, mmu-miR-30b-5p, mmu-miR-30c-5p, mmu-miR-30d-5p, mmu-miR-30e-5p, mmu-miR-384-5p, mmu-miR-448-3p, mmu-miR-495-3p, mmu-miR-669f-3p, mmu-miR-669i, mmu-miR-669j, mmu-miR-7b-5p
